Organism: Homo sapiens
Source: ChEA3 tissue library, cervix
Content: genes co-expressed with the factor in samples of this tissue

Co-expressed genes (300):
C16orf46 RP11-611O2.3 RP4-777O23.3 MRPS31P4 SEPTIN14P19 BBOF1 RIOX1 PAX9 CD177 TSTD3P ZNF337 ST7 NRG2 LIAT1 RFPL1 AC009120.3 SUGT1P1 DUXAP8 FAM91A3P NUPR2 KCNIP4 GNRHR ZP3RP RP11-453E17.3 RP11-343C2.9
SMURF2P1 TMEM191A ZNF705EP ANKRD20A17P AC093724.2 SCAMP1 LINC03124 TEX21P TMEM61 RP11-145E5.5 EDN3 KCNE2 SERGEF SVIL2P KIAA0040 ZNF512 KCNJ10 KRTAP5-2 HOXA6 NKAPP1 CSPG4P13 REP15 AP002884.2 FAM86FP BP-2189O9.2
MIPEPP3 RP3-465N24.5 PTCHD3P1 ESRRAP2 KIZ RP11-23J9.6 RP13-33H18.1 ALX3 MTTP AC010547.9 RP11-322E11.6 RP11-123K3.4 OR5BK1P AP000347.4 PPIEL STAB2 KCNK4 RP11-343C2.7 KLRA1P RP11-96C23.11 RAB6C-AS1 FOXD3 RP11-81A22.5 NBEAP3 SORD2P
RP11-472I20.5 ANKFN1 RAB28P5 LRRC7 RPL23AP51 RP11-23J9.7 AGAP10P GLUD1P2 SMIM10L2B CTC-250P20.2 SULT1A2 OR8T1P TBC1D26 CDK3 CTD-2313N18.7 FAM90A2P ZNF550 IFITM4P C1QTNF3-AMACR CFAP99 C1QTNF9B LA16C-306E5.2 CTD-2547E10.6 THBS4 NRXN1
HCG27 GLUD1P3 PFN1P8 ANTXRL WEE2 CTD-2666L21.1 ABCB1 RP11-795F19.5 RP11-844P9.2 CH17-385C13.2 LCE3D DRC11L PFN1P6 SPTLC1P1 CYP4F25P ADIRF MUC3A XXBAC-BPG181B23.6 CCDC196 KRTDAP MRPL35P3 GPR146 RP11-1223D19.2 TRGV2 ACR
SNX18P26 RP11-141C7.2 RP11-553K23.2 UGT2B7 TMEM238L RP11-65B7.2 PPP1R2B ACOT6 GCSHP3 SIGLEC6 RP11-206L10.8 RP11-402G3.3 RP11-404P21.9 CTD-2104P17.1 CEACAM20 ZNF705A LRRC37A6P BMS1P21 LA16C-60H5.7 RAB40AL FAM187B2P AC213203.1 RP11-15B24.3 PPP1R2P2 ERLEC1P1
AC096579.13 IDSP1 ERICH6 MGAM2 RP11-690I21.3 MRPL42P4 UBE2Q2P16 UBE2Q2P6 RP11-262H14.11 PLAC9 MUC22 FAM90A1 RP11-303G3.6 DLGAP2 RP11-73B2.6 FAM86KP OR5BT1P RP11-433C9.3 UGT2A3 ITLN2 RP11-508N22.9 FXYD6-FXYD2 CSPG4P5 DEFB109A CTD-2285G11.1
CYP2G1P DEFB109B REG3A CALCB LDC1P OR2A1 ZNF729 ACSM5P1 ZNF727 UBE2Q2P11 CADM3 TRBV27 AC012501.3 TRGV1 PPP1R2P1 MYCN PRSS2 GLUD1P6 RP11-403I13.9 NUS1P2 SCGB2A2 KRT18P60 SAA2-SAA4 PGBD4P3 AC023908.1
CLDN34 CYP4F24P RP11-481L19.3 AGAP12P RP11-382B18.5 RP11-204M4.2 ACSM4 ANKRD62P1 FAM90A12 CFAP47 RSU1P3 RP11-307N16.6 PTP4A1P6 AC005779.2 RP11-885B4.2 XKR7 MBL3P AC016582.2 RP13-210D15.4 RP11-403P17.5 RP11-340E6.1 RP11-113C12.4 HMGN2P15 ANTXRLP1 BP-2171C21.2
PGAM2 RNF186 ADH1C RP11-74M13.5 AC244489.1 IGKJ2 IGKJ1 TMEM191B RP11-522B15.6 SPDYE18 RP11-741G21.1 RP11-574E24.3 VSTM2A IGKJ4 RP11-119J18.1 OR2A4 RP11-1280N14.3 GPR79P PLGLB2 PNOC RP11-369J21.13 SHISA6 AC144568.4 DEFB109D H3P4
ST13P15 CCDC179 HSD3BP5 TSSK1B RP11-100G15.10 ADAD2 SMIM10L2A RP5-937E21.8 RBBP4P2 OR52V1P HNRNPA1P62 PRSS51 PFN1P4 CDX1 RP11-182J1.14 OR52H2P TDH HCG22 BMS1P12 AC090958.5 RP11-402G3.5 AC007875.2 GOLGA8M AC055876.1 SFTA2
RP11-403I13.4 UBE2L4 SYT14P1 GUCY2C PDE4DIPP4 IQUB RAB40A RP11-166N6.3 FAM3D IGHE LINC02572 GPAA1P1 NT5C1B CDRT15 TSPEAR MYBPC1 INHCAP PARP4P3 FAM238A TRIM26BP PFN1P3 HMGB1P35 RP1-172N19.1 RP13-210D15.9 GXYLT1P4

Transcription factor: ZNF57 (zinc finger protein 57)
